# Charcot-Marie-Tooth disease type 4B1

Organism: Xenopus tropicalis
Source: Alliance of Genome Resources disease annotations
Evidence codes: IEA electronic annotation

A Charcot-Marie-Tooth disease type 4 that has material basis in mutation in the gene encoding the myotubularin-related protein-2 (MTMR2).

Associated genes (4):
- LOC101731584 (myotubularin-related protein 2): implicated via orthology, IEA based on MTMR2 (Hsa), mtm (Dme)
- mtm1 (myotubularin 1): implicated via orthology, IEA based on mtm (Dme)
- mtmr2 (myotubularin related protein 2): implicated via orthology, IEA based on MTMR2 (Hsa), Mtmr2 (Mmu), mtm (Dme)
- mtmr1 (myotubularin related protein 1): implicated via orthology, IEA based on mtm (Dme)

Identifier: DOID:0110191
Synonyms: autosomal recessive Charcot-Marie-Tooth disease with focally folded myelin sheaths type 4B1; Charcot-Marie-Tooth disease, demyelinating, type 4B1; Charcot-Marie-Tooth disease, type 4B; Charcot-Marie-Tooth neuropathy, type 4B1; CMT4B; CMT4B1
Parent terms: is a Charcot-Marie-Tooth disease type 4; is a autosomal recessive disease
